Organism: Arabidopsis thaliana
Source: Gene Ontology annotations
Aspect: molecular function
Evidence codes: IMP mutant phenotype

Genes annotated directly (2):
- FMO GS-OX1: enables, IMP PMID:17461789
- FMO GS-OX3: enables, IMP PMID:18799661

GO term: 6-methylthiopropyl glucosinolate S-oxygenase activity
Catalysis of the reaction: 6-methylthiopropyl-glucosinolate = 6-methylsulfinylpropyl-glucosinolate.
Identifier: GO:0080105
Parent terms: is a oxidoreductase activity, acting on paired donors, with incorporation or reduction of molecular oxygen
